Organism: Homo sapiens
Source: Gene Ontology annotations
Aspect: biological process
Evidence codes: IEA electronic annotation; ISS sequence or structural similarity

Genes annotated directly (3):
- CCL21: involved in, ISS (occurs in T cell; part of cellular response to chemokine; part of positive regulation of T cell chemotaxis)
- OXSR1 (oxidative stress responsive kinase 1): involved in, IEA; ISS (occurs in T cell; part of cellular response to chemokine; part of positive regulation of T cell chemotaxis) PMID:27400149
- WNK1 (WNK lysine deficient protein kinase 1): involved in, IEA; ISS (occurs in T cell; part of cellular response to chemokine; part of positive regulation of T cell chemotaxis) PMID:27400149

Further genes annotated to more specific terms (1):
CCR7

GO term: chemokine (C-C motif) ligand 21 signaling pathway
The series of molecular signals initiated by the binding of the C-C chemokine CCL21 to its receptor on the surface of a target cell, and ending with the regulation of a downstream cellular process, e.g. transcription.
Identifier: GO:0038116
Synonyms: CCL21-mediated signaling pathway; chemokine (C-C motif) ligand 21 signalling pathway
Parent terms: is a chemokine-mediated signaling pathway
Child terms with annotated genes: CCL21-activated CCR7 signaling pathway (2)
